# PMC6103977-12864 2018 4982 MOESM3 ESM.xlsx-TableS6 Proteins Netw UP S2 c-Unnamed 12

Organism: Homo sapiens
Source: Enrichr library Rummagene signatures
Set type: gene sets mined from supplementary tables of open-access papers
Resource: https://rummagene.com/

Labelled up (30):
FKBP4, RPS16, TMC4, RACK1, NAPA, PDXK, RPS19, MME, H2AC4, PRDX1, RUVBL2, LDHC, STXBP2, DARS1, RPS3A, PSMD5, RPS10, CCT8, DNPEP, RUVBL1, RPS3, ALDH1A1, SELENBP1, AK7, RPL14,
DYNC1I2, PHGDH, H2AC8, PGD, PSMA7

Study: PMC6103977
